Organism: Caenorhabditis elegans
Source: WormCat

Genes (54):
- ador-1 (G-protein coupled receptors family 1 profile domain-containing protein)
- ags-3 (Activator of G protein signaling;TPR_REGION domain-containing protein;Tetratricopeptide repeat protein 28)
- AH9.1 (putative G-protein coupled receptor AH9.1)
- B0563.6 (G-protein coupled receptors family 1 profile domain-containing protein;putative G-protein coupled receptor B0563.6)
- C02F5.3 (putative GTP-binding protein C02F5.3)
- C15H9.5 (GOST seven transmembrane domain-containing protein)
- C24A8.6 (G-protein coupled receptors family 1 profile domain-containing protein)
- ckr-1 (G-protein coupled receptors family 1 profile domain-containing protein)
- daf-38 (G-protein coupled receptor daf-38)
- F35H10.10 (G-protein coupled receptors family 3 profile domain-containing protein)
- frpr-10 (G-protein coupled receptors family 1 profile domain-containing protein)
- frpr-11 (G-protein coupled receptors family 1 profile domain-containing protein)
- frpr-12 (G-protein coupled receptors family 1 profile domain-containing protein)
- frpr-16 (G-protein coupled receptors family 1 profile domain-containing protein)
- frpr-18 (FMRFamide peptide receptor frpr-18)
- frpr-19 (G-protein coupled receptors family 1 profile domain-containing protein)
- frpr-6 (G-protein coupled receptors family 1 profile domain-containing protein)
- frpr-7 (G-protein coupled receptors family 1 profile domain-containing protein)
- gar-1 (G-protein coupled receptors family 1 profile domain-containing protein;putative muscarinic acetylcholine receptor gar-1)
- gcy-29 (Receptor-type guanylate cyclase gcy-29)
- gnrr-1 (G-protein coupled receptors family 1 profile domain-containing protein)
- gnrr-2 (G-protein coupled receptors family 1 profile domain-containing protein)
- gnrr-3 (G-protein coupled receptors family 1 profile domain-containing protein)
- gnrr-5 (G-protein coupled receptors family 1 profile domain-containing protein)
- gnrr-6 (G-protein coupled receptors family 1 profile domain-containing protein)
- gphr-2 (Golgi pH regulator)
- gpr-1 (G-protein regulator 1)
- gpr-158 (G-protein coupled receptors family 3 profile domain-containing protein)
- H09F14.1 (G-protein coupled receptors family 1 profile domain-containing protein)
- lat-2 (Latrophilin-like protein LAT-2)
- nmur-1 (G-protein coupled receptors family 1 profile domain-containing protein)
- nmur-2 (Neuromedin U receptor homolog nmur-2)
- npr-25 (G-protein coupled receptors family 1 profile domain-containing protein)
- npr-29 (putative G-protein coupled receptor npr-29)
- npr-3 (Neuropeptide receptor 3)
- npr-41 (G-protein coupled receptors family 1 profile domain-containing protein)
- npr-5 (G-protein coupled receptors family 1 profile domain-containing protein)
- ntr-1 (G-protein coupled receptors family 1 profile domain-containing protein;Nematocin receptor 1)
- ntr-2 (Nematocin receptor 2)
- pcdr-1 (Melatonin receptor pdcr-1)
- pdfr-1 (Calcitonin receptor-like protein 1)
- seb-2
- seb-3 (G_PROTEIN_RECEP_F2_4 domain-containing protein)
- ser-2 (G-protein coupled receptors family 1 profile domain-containing protein;Tyramine receptor Ser-2)
- ser-6 (G-protein coupled receptors family 1 profile domain-containing protein)
- sprr-1 (G-protein coupled receptors family 1 profile domain-containing protein)
- sprr-2 (Sex peptide receptor-related protein 2)
- sro-1 (G-protein coupled receptors family 1 profile domain-containing protein)
- tag-89 (G-protein coupled receptors family 1 profile domain-containing protein)
- tbc-18 (RUN and TBC1 domain-containing protein 3)
- tkr-1 (putative G-protein coupled receptor tkr-1)
- tkr-3 (G-protein coupled receptors family 1 profile domain-containing protein)
- trhr-1 (Thyrotropin-releasing hormone receptor)
- tyra-2 (Tyramine receptor tyra-2)

Category: Signaling: heteromeric G protein: receptor
